Organism: Mus musculus
Source: miEAA, GO Annotations indirect mature

microRNAs (1):
mmu-miR-340-5p

microRNA set: cytosolic transport (GO:0016482)
